FAM172A
Homo sapiens, Harmonizome dataset Pathway Commons Protein-Protein Interactions

family with sequence similarity 172, member A.  (NCBI Entrez Gene Database, 83989)

Link: http://www.ncbi.nlm.nih.gov/gene/83989
Set type: interacting protein
Association: protein-protein associations from low-throughput or high-throughput protein-protein interaction data
Measurement: association by data aggregation

Genes (62):
- ELAVL1 (ELAV like RNA binding protein 1)
- PRKAR2A (protein kinase cAMP-dependent type II regulatory subunit alpha)
- DYNC2I1 (dynein 2 intermediate chain 1)
- RCOR1 (REST corepressor 1)
- IFFO2 (intermediate filament family orphan 2)
- GLCCI1 (glucocorticoid induced 1)
- PIGR (polymeric immunoglobulin receptor)
- DYNLL1 (dynein light chain LC8-type 1)
- MTPAP (mitochondrial poly(A) polymerase)
- DEFA1 (defensin alpha 1)
- MORC3 (MORC family CW-type zinc finger 3)
- HDAC2 (histone deacetylase 2)
- STRN (striatin)
- DYNC1H1 (dynein cytoplasmic 1 heavy chain 1)
- TLK1 (tousled like kinase 1)
- ZMYM3 (zinc finger MYM-type containing 3)
- DYNC2I2 (dynein 2 intermediate chain 2)
- ZMYM4 (zinc finger MYM-type containing 4)
- DYNLL2 (dynein light chain LC8-type 2)
- SPAG5 (sperm associated antigen 5)
- TP53BP1 (tumor protein p53 binding protein 1)
- STRN3 (striatin 3)
- TLK2 (tousled like kinase 2)
- NEK9 (NIMA related kinase 9)
- HMMR (hyaluronan mediated motility receptor)
- CREB3L2 (cAMP responsive element binding protein 3 like 2)
- PPP2R1A (protein phosphatase 2 scaffold subunit Aalpha)
- ZMYM2 (zinc finger MYM-type containing 2)
- KANK1 (KN motif and ankyrin repeat domains 1)
- MASTL (microtubule associated serine/threonine kinase like)
- ZNF609 (zinc finger protein 609)
- STRN4 (striatin 4)
- KANK2 (KN motif and ankyrin repeat domains 2)
- SACK1D (scaffolding CK1 anchoring protein D)
- MOB4 (MOB family member 4, phocein)
- PDCD10 (programmed cell death 10)
- UBC (ubiquitin C)
- PPP2CA (protein phosphatase 2 catalytic subunit alpha)
- EML3 (EMAP like 3)
- FBXO38 (F-box protein 38)
- AMBRA1 (autophagy and beclin 1 regulator 1)
- DYNC1I2 (dynein cytoplasmic 1 intermediate chain 2)
- TRPS1 (transcriptional repressor GATA binding 1)
- SKP1 (S-phase kinase associated protein 1)
- STK25 (serine/threonine kinase 25)
- DYNC1LI1 (dynein cytoplasmic 1 light intermediate chain 1)
- KNSTRN (kinetochore localized astrin (SPAG5) binding protein)
- KDM1A (lysine demethylase 1A)
- AGGF1 (angiogenic factor with G-patch and FHA domains 1)
- PPP2CB (protein phosphatase 2 catalytic subunit beta)
- DCAF7 (DDB1 and CUL4 associated factor 7)
- PIP (prolactin induced protein)
- MPO (myeloperoxidase)
- CIZ1 (CDKN1A interacting zinc finger protein 1)
- STRIP1 (striatin interacting protein 1)
- GPHN (gephyrin)
- DYNLRB1 (dynein light chain roadblock-type 1)
- CTTNBP2NL (CTTNBP2 N-terminal like)
- DYNC1LI2 (dynein cytoplasmic 1 light intermediate chain 2)
- LTF (lactotransferrin)
- RCOR3 (REST corepressor 3)
- FBXO30 (F-box protein 30)
